Organism: Homo sapiens
Source: Enrichr library Jensen TISSUES
Set type: genes or proteins expressed in a tissue or cell type
Resource: http://tissues.jensenlab.org/

Genes (28):
- GLB1L2 (galactosidase beta 1 like 2)
- RPE65 (retinoid isomerohydrolase RPE65)
- ARMS2 (age-related maculopathy susceptibility 2)
- FANCG (FA complementation group G)
- OPTC (opticin)
- RBP3 (retinol binding protein 3)
- GLB1L3 (galactosidase beta 1 like 3)
- SLC6A18 (solute carrier family 6 member 18)
- SERPINF1 (serpin family F member 1)
- FGF2 (fibroblast growth factor 2)
- PRPH2 (peripherin 2)
- KDR (kinase insert domain receptor)
- VEGFA (vascular endothelial growth factor A)
- TIMP3 (TIMP metallopeptidase inhibitor 3)
- CFHR1 (complement factor H related 1)
- ABCA4 (ATP binding cassette subfamily A member 4)
- VAX2 (ventral anterior homeobox 2)
- CHM (CHM Rab escort protein)
- RLBP1 (retinaldehyde binding protein 1)
- BEST1 (bestrophin 1)
- TGFB2 (transforming growth factor beta 2)
- OAT (ornithine aminotransferase)
- VAX1 (ventral anterior homeobox 1)
- SLC16A3 (solute carrier family 16 member 3)
- C1orf141 (chromosome 1 open reading frame 141)
- RHO (rhodopsin)
- CFH (complement factor H)
- OPTN (optineurin)

Set: Choroid
